Organism: Escherichia coli K-12 MG1655
Source: iModulonDB, dataset precise278
Method: independent component analysis of an RNA expression compendium
Expression variance explained: 0.00%

Member genes:
- thrA (b0002): fused aspartate kinase/homoserine dehydrogenase 1 [Amino acid transport and metabolism]
- borD (b0557): DLP12 prophage; prophage lipoprotein BorD [Function unknown]
- lrhA (b2289): DNA-binding transcriptional dual regulator LrhA [Transcription]

iModulon: thrA-KO iModulon
Function: Accounts for thrA knock-out
Category: Genomic Alterations
